# GOBP_MITOCHONDRIAL_FISSION

Organism: Homo sapiens
Source: MSigDB 2026.2.Hs, GO biological process

mitochondrial fission

Members (41):
IRGM, CYRIB, VPS35, RALBP1, MFF, MTFR2, DCN, PPARG, C11orf65, MYO19, DDHD1, MAPT, MIEF1, PGAM5, GTPBP8, LRRK2, MISO1, MTFP1, INF2, STAT2, SLC25A46, SPIRE1, RALA, MARCHF5, MIURF,
GDAP1, DNM1L, MCU, MTFR1L, TMEM135, MTFR1, FIS1, BNIP3, PINK1, UCP2, MUL1, MIEF2, AURKA, PRKN, KDR, OPA1

Exact source: GO:0000266
